Gene set: GOBP_REGULATION_OF_DENDRITIC_SPINE_DEVELOPMENT
Species: Homo sapiens
Database: MSigDB 2026.2.Hs, GO biological process
Description: regulation of dendritic spine development
Exact source: GO:0060998

Members (51):
APOE, ARF6, ARMCX5-GPRASP2, BAIAP2, C21orf91, CAMK1, CAMK2B, CAPRIN1, CAPRIN2, CFL1, CPEB3, CUX2, DBN1, DHX36, DISC1, DLG5, DTNBP1, EEF2K, EFNA1, EPHB2, FMR1, FOXO6, GPRASP3, GRIN3A, GRM5,
IL1RAPL1, IL2, ITSN1, KIF1A, LLPH, LPAR1, LRP8, MAPRE3, MEF2C, NEURL1, NGEF, NLGN1, NLGN2, PAFAH1B1, PPFIA2, PSEN1, PTPRD, PTPRS, RELN, SHANK1, SHANK3, SLC30A1, SRGAP2C, STAU2, TANC2,
ZMYND8
